primary pigmented nodular adrenocortical disease 1
Xenopus laevis, Alliance of Genome Resources disease annotations

A primary pigmented nodular adrenocortical disease that has material basis in heterozygous mutation in the PRKAR1A gene on chromosome 17q24.2.

Identifier: DOID:0070546
Synonyms: adrenal Cushing syndrome, due to PPNAD1; Adrenocortical Nodular Dysplasia, Primary; Pigmented Micronodular Adrenocortical Disease, Primary, 1; PPNAD1
Parent terms: is a autosomal dominant disease; is a primary pigmented nodular adrenocortical disease
Evidence codes: IEA electronic annotation

Associated genes (2):
- prkar1a.L (protein kinase cAMP-dependent type I regulatory subunit alpha L homeolog): implicated via orthology, IEA based on PRKAR1A (Hsa)
- prkar1a.S (protein kinase cAMP-dependent type I regulatory subunit alpha S homeolog): implicated via orthology, IEA based on PRKAR1A (Hsa)
